Organism: Drosophila melanogaster
Source: FlyBase phenotype annotations (phenotypic class, or the anatomical structure affected)

Genes whose perturbation gives this phenotype (1):
- pnr (pannier): pnr<D3> PMID:8807299; pnr<D1> PMID:8807299; pnr<D4> PMID:8807299; 5 more

Phenotype: mesothoracic cleft
Suture of the adult lateral mesothorax.
Identifier: FBbt:00004605
Parent terms: is a mesothoracic suture; part of mesothoracic pleurum
